intracellular sphingolipid homeostasis
Canis lupus familiaris, Gene Ontology annotations

A homeostatic process involved in the maintenance of a steady state level of sphingolipids within a cell.

Identifier: GO:0090156
Synonyms: cellular sphingolipid homeostasis
Parent terms: is a intracellular chemical homeostasis; is a lipid homeostasis
Aspect: biological process
Evidence codes: IBA biological aspect of ancestor; IEA electronic annotation

Genes annotated directly (1):
- RTN4 (reticulon 4): involved in, IEA

Genes annotated directly: involved in, IBA (6):
A0A8I3NLS7 A0A8I3Q0K3 A0A8I3QII0 ORMDL1 ORMDL2 ORMDL3
